Organism: Schizosaccharomyces pombe
Source: Gene Ontology annotations
Aspect: biological process
Evidence codes: ISO sequence orthology

Genes annotated directly (1):
- yea6 (NAD+ transporter): involved in, ISO

GO term: mitochondrial NAD transmembrane transport
The process in which NAD is transported across a mitochondrial membrane, into or out of the mitochondrion.
Identifier: GO:1990549
Parent terms: is a NAD transmembrane transport
